# SBA1

Organism: Saccharomyces cerevisiae
Source: YeastEnrichr library PPI Hubs BioGRID 2018
Set type: interaction partners of the named gene

Genes (128):
- RPL23A (60S ribosomal protein uL14 RPL23A)
- RGC1 (Rgc1p)
- PHR1 (deoxyribodipyrimidine photo-lyase PHR1)
- ADR1 (DNA-binding transcription factor ADR1)
- HCA4 (RNA-dependent ATPase HCA4)
- HXT3 (hexose transporter HXT3)
- RBP95 (RNA-binding ribosome assembly factor RBP95)
- FEN2 (Fen2p)
- RNR1 (ribonucleotide-diphosphate reductase subunit RNR1)
- EMI2 (putative glucokinase)
- HOS2 (histone deacetylase HOS2)
- SAM50 (SAM complex subunit SAM50)
- DHH1 (DExD/H-box ATP-dependent RNA helicase DHH1)
- MVP1 (Mvp1p)
- VIP1 (inositol polyphosphate kinase VIP1)
- RNQ1 (prion domain-containing protein RNQ1)
- LSB1 (Lsb1p)
- LOA1 (lysophosphatidic acid acyltransferase LOA1)
- HAS1 (ATP-dependent RNA helicase HAS1)
- DEG1 (pseudouridine synthase DEG1)
- NAB2 (mRNA-binding protein NAB2)
- TEF2 (translation elongation factor EF-1 alpha)
- MEF1 (Mef1p)
- LHP1 (tRNA maturation protein LHP1)
- ARV1 (sterol homeostasis protein ARV1)
- CST26 (putative acyltransferase)
- RDS2 (gluconeogenesis transcription factor RDS2)
- ACT1 (actin)
- NPL4 (nuclear protein localization protein 4)
- STM1 (Stm1p)
- UTP25 (rRNA-binding ribosome biosynthesis protein UTP25)
- HSP82 (Hsp90 family chaperone HSP82)
- SUB1 (chromatin-binding transcription coactivator SUB1)
- RPL36A (60S ribosomal protein eL36 RPL36A)
- HUT1 (UDP-galactose transporter HUT1)
- URA8 (CTP synthase URA8)
- FOX2 (bifunctional hydroxyacyl-CoA dehydrogenase/enoyl-CoA hydratase FOX2)
- UTP7 (Utp7p)
- ALG9 (dolichyl-P-Man:Man(6)GlcNAc(2)-PP-dolichol alpha-1,2-mannosyltransferase)
- NMD4 (Nmd4p)
- ADE12 (adenylosuccinate synthase)
- RSC30 (Rsc30p)
- COQ2 (4-hydroxybenzoate octaprenyltransferase)
- ASP3-2 (asparaginase ASP3-2)
- DST1 (transcription elongation factor DST1)
- DIM1 (putative dimethyladenosine transferase)
- KAR2 (Hsp70 family ATPase KAR2)
- YBL055C (3'-5'-exodeoxyribonuclease)
- DTR1 (Dtr1p)
- RPN11 (proteasome regulatory particle lid subunit RPN11)
- GPN2 (GTPase GPN2)
- RIB2 (bifunctional DRAP deaminase/tRNA pseudouridine synthase RIB2)
- NUP53 (FG-nucleoporin NUP53)
- SBP1 (Sbp1p)
- CNS1 (HSP70/90 family co-chaperone CNS1)
- PUF3 (mRNA-binding protein PUF3)
- DOT5 (thioredoxin peroxidase DOT5)
- BRX1 (ribosome biogenesis protein BRX1)
- CPR6 (peptidylprolyl isomerase CPR6)
- NOP9 (RNA-binding RNA processing protein NOP9)
- GCN5 (histone acetyltransferase GCN5)
- IDP3 (isocitrate dehydrogenase (NADP(+)) IDP3)
- GPH1 (glycogen phosphorylase)
- YGR026W (uncharacterized protein)
- BFR1 (Bfr1p)
- AQY3 (Aqy3p)
- EUC1 (Euc1p)
- HSC82 (Hsp90 family chaperone HSC82)
- DGR2 (Dgr2p)
- CKA1 (casein kinase 2 catalytic subunit CKA1)
- HTD2 (hydroxyacyl-thioester dehydratase HTD2)
- PDB1 (pyruvate dehydrogenase (acetyl-transferring) subunit E1 beta)
- MAP1 (methionine aminopeptidase MAP1)
- PXA1 (ATP-binding cassette long-chain fatty acid transporter PXA1)
- PUS4 (pseudouridine synthase PUS4)
- NPL3 (mRNA-binding protein NPL3)
- SLM5 (asparagine--tRNA ligase SLM5)
- HDA1 (histone deacetylase HDA1)
- GUS1 (glutamate--tRNA ligase GUS1)
- SKA1 (Ska1p)
- MPD1 (protein disulfide isomerase MPD1)
- NPT1 (nicotinate phosphoribosyltransferase)
- SDO1 (guanine nucleotide exchange factor SDO1)
- CAC2 (Cac2p)
- TAF1 (histone acetyltransferase)
- PCS60 (Pcs60p)
- AST2 (Ast2p)
- MAPK7
- YDL177C (uncharacterized protein)
- PHO80 (Pho80p)
- JJJ1 (Jjj1p)
- ERV41 (Erv41p)
- PYC1 (pyruvate carboxylase 1)
- RIM8 (Rim8p)
- RPF1 (rRNA-binding ribosome biosynthesis protein RPF1)
- UTP30 (Utp30p)
- LYS1 (saccharopine dehydrogenase (NAD+, L-lysine-forming))
- NOB1 (rRNA-binding endoribonuclease)
- GIS2 (mRNA-binding translational activator GIS2)
- NFT1 (putative multidrug transporter NFT1)
- NUG1 (RNA-binding GTPase NUG1)
- AAT2 (aspartate transaminase AAT2)
- YKR104W (uncharacterized protein)
- YLH47 (Ylh47p)
- RSA4 (Rsa4p)
- DUO1 (Duo1p)
- MAL12 (alpha-glucosidase MAL12)
- RPL8A (60S ribosomal protein eL8 RPL8A)
- LAF1 (Laf1p)
- TRM1 (tRNA (guanine26-N2)-dimethyltransferase)
- SLZ1 (Slz1p)
- MDH3 (malate dehydrogenase MDH3)
- TES1 (palmitoyl-CoA hydrolase)
- MLS1 (malate synthase MLS1)
- TAH1 (Tah1p)
- RTR1 (RNA polymerase II subunit B1 CTD phosphatase RTR1)
- SGF73 (deubiquitination module subunit SGF73)
- SRO77 (putative Rab GTPase-binding protein SRO77)
- TOM71 (protein channel TOM71)
- YGL140C (uncharacterized protein)
- RPL4A (60S ribosomal protein uL4 RPL4A)
- PPT1 (protein serine/threonine phosphatase)
- CMS1 (Cms1p)
- PLB1 (lysophospholipase)
- SRB4 (Srb4p)
- UBP10 (ubiquitin-specific protease UBP10)
- MSE1 (glutamate--tRNA ligase MSE1)
- DEF1 (DNA damage-responsive RNA polymerase-degradation factor DEF1)
